# GO0001948 glycoprotein binding

Organism: Mus musculus
Source: miEAA, miRWalk GO mature

microRNAs (24):
- mmu-miR-181a-5p
- mmu-miR-340-5p
- mmu-miR-362-5p
- mmu-miR-301b-3p
- mmu-miR-149-5p
- mmu-miR-15a-5p
- mmu-miR-34b-5p
- mmu-miR-17-5p
- mmu-miR-124-3p
- mmu-miR-7b-5p
- mmu-miR-324-3p
- mmu-miR-425-5p
- mmu-miR-223-3p
- mmu-miR-1a-3p
- mmu-miR-136-5p
- mmu-miR-24-3p
- mmu-miR-19b-3p
- mmu-let-7b-5p
- mmu-miR-541-5p
- mmu-miR-26a-5p
- mmu-miR-297a-5p
- mmu-miR-9-5p
- mmu-miR-30e-5p
- mmu-miR-30a-5p
